Organism: Bos taurus
Source: Gene Ontology annotations
Aspect: molecular function
Evidence codes: IEA electronic annotation

Genes annotated directly (1):
- PARK7 (Parkinsonism associated deglycase): enables, IEA

GO term: tyrosine 3-monooxygenase activator activity
Binds to and increases the activity of tyrosine 3-monooxygenase (tyrosine hydroxylase).
Identifier: GO:0036470
Synonyms: TH activator activity; tyrosine hydroxylase activator activity
Parent terms: is a enzyme activator activity
